Organism: Homo sapiens
Source: Enrichr library lncHUB lncRNA Co-Expression
Set type: genes whose expression correlates most with the named gene across public RNA-seq samples
Resource: https://amp.pharm.mssm.edu/lnchub/

Genes (100):
AGAP4, AGAP5, AGAP6, APBB3, ARMCX4, ATG2B, CALCOCO1, CAMTA2, CELF6, CLK3, CUL9, DCAF8, DENND4B, DIP2A, DNAJB12, EXOC7, FAM193A, FAM219B, FLYWCH1, GBF1, GIGYF1, GOLGA2, HECTD4, HERC2, HMGXB3,
LDB1, LENG8, MADD, MAN2A2, MAN2C1, MAU2, MBD1, MECP2, MED12, MEF2D, MNT, MXD4, MZF1, NCKAP5L, NDST2, NEURL4, NISCH, NPIPA1, NPIPA9, NUMA1, NUTM2A, NUTM2D, NUTM2E, NXF1, PHF1,
PHF2, PHF21A, PKD1, PLA2G6, PLEKHM3, PRPF40B, PTPN23, R3HDM2, RANBP10, RBM5, RNF123, SAFB2, SBF1, SCART1, SEC24C, SETD1B, SFSWAP, SGSM2, SH2B1, SIN3B, SLC26A11, SMARCC2, SRSF5, SUFU, SUGP2,
SZT2, TAOK2, TBC1D17, TECPR2, TMEM175, TOM1L2, TSC1, TSSK3, TUBGCP6, USP19, USP20, UVSSA, VPS39, VPS53, WDR37, WDR6, ZBTB40, ZC3H7B, ZFYVE1, ZFYVE27, ZMIZ1, ZNF512B, ZNF76, ZNF862, ZSWIM8

Set: ZSWIM8-AS1
